Organism: Escherichia coli K-12
Source: Gene Ontology annotations
Aspect: molecular function
Evidence codes: NAS non-traceable author statement

Complexes and other annotated entities (1):
- Ferrichrome outer membrane transporter complex: enables, NAS PMID:9353297

GO term: ferrichrome transmembrane transporter activity
Enables the directed movement of a ferrichrome from one side of a membrane to the other. Ferrichromes are any of a group of growth-promoting Fe(III) chelates formed by various genera of microfungi. They are homodetic cyclic hexapeptides made up of a tripeptide of glycine (or other small neutral amino acids) and a tripeptide of an N'acyl-N4-hydroxy-L-ornithine.
Identifier: GO:0042929
Parent terms: is a siderophore-iron transmembrane transporter activity
